Plasminogen activating cascade
Homo sapiens, Harmonizome dataset PANTHER Pathways

Link: http://www.pantherdb.org/pathway/pathDetail.do?clsAccession=P00050
Set type: pathway
Association: protein-pathway associations from curated pathways
Measurement: association by literature curation

Genes (15):
CPB2, FGA, FGB, FGG, MMP1, MMP13, MMP3, MMP9, PLAT, PLAU, PLAUR, PLG, SERPINB2, SERPINE1, SERPINF2
